autosomal recessive osteopetrosis 2
Homo sapiens, Rat Genome Database disease ontology annotations

An osteopetrosis characterized by autosomal recessive inheritance that has material basis in homozygous mutation in the TNFSF11 gene on chromosome 13q14.

Identifier: DOID:0110943
Synonyms: mild autosomal recessive form of osteopetrosis; OPTB2; osteoclast-poor osteopetrosis; osteopetrosis, mild autosomal recessive form; TNFSF11-RELATED CONDITION
Parent terms: is a autosomal recessive disease; is a osteopetrosis
Evidence codes: IAGP association of genotype and phenotype; ISS sequence or structural similarity

Genes annotated directly (1):
- TNFSF11 (TNF superfamily member 11): IAGP from ClinVar; IAGP from OMIM; IAGP from ClinVar PMID:23762088; 3 more
